# poly(U) RNA binding

Organism: Xenopus laevis
Source: Gene Ontology annotations
Aspect: molecular function
Evidence codes: IDA direct assay; IEA electronic annotation; IMP mutant phenotype; ISS sequence or structural similarity

Binding to a sequence of uracil residues in an RNA molecule.

Genes annotated directly (10):
- fmr1.L (fragile X messenger ribonucleoprotein 1 L homeolog): enables, ISS
- patl2.L (protein associated with topoisomerase II homolog 2 L homeolog): enables, IDA PMID:20826699
- elavl1.S (ELAV like RNA binding protein 1 S homeolog): enables, ISS
- fmr1.S (fragile X messenger ribonucleoprotein 1 S homeolog): enables, ISS
- dis3l2.L (DIS3 like 3'-5' exoribonuclease 2 L homeolog): enables, IEA
- elavl1.L (ELAV like RNA binding protein 1 L homeolog): enables, IDA PMID:7969126; IDA PMID:8873767; IDA PMID:9343402
- dis3l2.S (DIS3 like 3'-5' exoribonuclease 2 S homeolog): enables, IEA
- patl1.L (protein associated with topoisomerase II homolog 1 L homeolog): enables, IDA PMID:20826699
- qki.S (QKI, KH domain containing, RNA binding S homeolog): enables, IMP PMID:9303534
- rbm11.L (RNA binding motif protein 11 L homeolog): enables, IEA

Identifier: GO:0008266
Synonyms: poly(U) binding
Parent terms: is a poly-pyrimidine tract binding
